Organism: Danio rerio
Source: Gene Ontology annotations
Aspect: biological process
Evidence codes: IBA biological aspect of ancestor; IEA electronic annotation

Genes annotated directly (2):
- cds1: involved in, IBA; IEA
- tamm41 (TAM41 mitochondrial translocator assembly and maintenance homolog): involved in, IBA; IEA

Genes annotated directly: involved in, IEA (4):
- gpat3 (glycerol-3-phosphate acyltransferase 3)
- gpam (glycerol-3-phosphate acyltransferase, mitochondrial)
- lclat1 (lysocardiolipin acyltransferase 1)
- agpat9l (1-acylglycerol-3-phosphate O-acyltransferase 9, like)

GO term: CDP-diacylglycerol biosynthetic process
The chemical reactions and pathways resulting in the formation of CDP-diacylglycerol, CDP-1,2-diacylglycerol, a substance composed of diacylglycerol in glycosidic linkage with cytidine diphosphate.
Identifier: GO:0016024
Synonyms: CDP-diacylglycerol anabolism; CDP-diacylglycerol biosynthesis; CDP-diacylglycerol formation; CDP-diacylglycerol synthesis
Parent terms: is a CDP-diacylglycerol metabolic process; is a glycerophospholipid biosynthetic process
